ZNF681 (zinc finger protein 681)
Homo sapiens, ChEA3 tissue library, osteoblast

Content: genes co-expressed with the factor in samples of this tissue

Co-expressed genes (300):
ZNF724, RBBP8, ZNF726, TFR2, TRPV5, MMS22L, SLC22A12, NIM1K, DUX4L18, LPO, BRI3BP, HHLA1, FAM153CP, SKA1, CLSPN, STAC2, KRT1, XRCC2, OR10W1, BRCA2, PLA2G4D, DMRTB1, GNG2, CES1P2, GAB4,
DHODH, ESYT3, PAICS, REXO1L6P, KRTAP21-4P, CSHL1, ZNF257, AGPAT5, ESR2, AC006499.6, PNOC, HLA-DQB2, POLA1, CTC-429C10.7, SLC15A1, TADA2A, SPMAP2, CPNE5, RFT1, NUP43, DBR1, FAM161A, TSR1, HAUS2, PRR3,
MIMS1, OR52E2, BRCA1, ARPC1A, IGSF9, RP11-59H7.1, BANF2, GPR157, CFAP20DC, FAAP24, RBL1, PAGE4, RP11-520H14.1, FAM111B, WDHD1, DARS1, CCNE2, GIPR, SORD, USP37, ACOT11, EXO1, RP11-162O12.1, AGTR2, GAPDHP49,
GLUD1P4, MARK2P12, RP11-25D10.2, TARS2P1, TRAV13-1, TUBB4BP3, CTD-2315A10.2, KIR3DL2, OR51V1, POU5F1P2, RP11-589M2.1, MSH6, CUBNP1, GSTCD, PLAUR, ZNF90, PGF, NLRP9P1, CGB7, STPG1, TMEM145, CHST6, ANTXRL, HAUS3, GALE,
CENPL, MCM8, ZNF829, TYRO3, RP11-314N2.2, HAUS6, ZNF486, NRIP3, DTL, TCF19, KRT76, SPATA31E2P, MCM10, CEP89, PSME3IP1, CD300A, ATAD2, DDIAS, RP11-630H24.4, PPAT, PTPRN, RP11-75A9.1, CENPK, NELL1, POLR2D,
MTND2P6, RP11-1217F2.21, OR4D6, GHRHR, MTAP, WDR87, GABBR2, CLUHP11, RPL23AP87, RP11-575N15.1, VDAC1, C3P1, BNIP5, TH, TESPA1, SMS, CHAF1B, RP11-407N17.2, NLRP4, LCT, OR11G2, SLC6A19, RBBP9, TPD52, POU5F1,
CEP128, PRAMEF6, RP11-1037D22.1, VN1R25P, OR5BJ1P, ZNF519, HELLS, CHST4, FAM231A, ME2, TRIM31, AS3MT, RNASE9, GMPS, KNTC1, LRRC8C, RAD51D, CDC6, IFNWP19, KCNA7, ADGRG1, ACTR3BP5, CEND1P1, CCNQP3, LL22NC03-123E1.5,
OR5M8, RP11-1137G4.5, RP11-340I6.5, VENTXP2, RP11-348M3.2, RP13-395E19.4, CENPI, WDR76, GPR6, PRRG4, CT476828.20, SNX18P10, CTA-369K23.1, MTND5P34, OR7E16P, RP11-481L19.3, CHP2, C1QL1, AC079781.8, MYO1A, DRAXIN, BUD13, PERM1, APOA4, SYTL2,
RNF2, C12orf56, HLA-DQB1, ADAMTS4, PKHD1L1, EYA3, PRMT8, PTCHD3, PABPC1P6, CNRIP1, DPF1, ESCO2, FAM187B, RP11-63N3.2, FAM219A, TAS1R1, TLCD3B, UMOD, ZNF85, RAD23A, GUCY2GP, MUC13, PRAMEF17, TKTL1, TIFAB,
PTPRT, RIMKLA, ZNF730, DNAH11, MYH6, TMEM45A, SEC14L6, AK2, RRM1, TCAF2, RESP18, ZNF788P, PROCR, OSCAR, CCDC157, DCLRE1B, CYP8B1, IGLC4, CHD1L, ZNF652P1, SLC29A4, CSF2RBP1, KLK15, CSH1, RP11-368M16.10,
BCL7A, AC013467.1, HTR3A, NOTUM, AUNIP, SMYD4, ZNF93, HAUS6P3, CHAF1A, LL0XNC01-16G2.1, ZNF367, ADAM24P, DEFB104B, RP11-483E23.3, RP11-493E3.2, RP11-541H12.1, SMUG1P1, TUBB8P10, DNAJC9, POLD2, RP11-358N4.3, ORC6, SYN3, NOBOX, AF121897.4,
PRR19, GAST, MROH2B, RMI2, OR6B3, GPI, AQP12A, ELL2P4, TAAR2, MYOM3, BCKDHA, ADGRE3, TSBP1, ARK2C, CHGB, BMAL2, EMP2, DUOX1, SYT5, ADGRG3, C1QL3, RP5-1121H13.1, TIFA, CTSG, SSX1
